Organism: Homo sapiens
Source: Harmonizome dataset DrugBank Drug Targets
Set type: drug
Association: protein-drug associations by manual literature curation
Measurement: association by literature curation

Genes (7):
CA7, CA2, CYP2C19, SLC22A6, CYP2E1, CA1, CA4

Gene list: Methazolamide
Link: http://www.drugbank.ca/drugs/DB00703
